# extrinsic component of postsynaptic membrane

Organism: Mus musculus
Source: Gene Ontology annotations
Aspect: cellular component
Evidence codes: IDA direct assay; IEA electronic annotation; IMP mutant phenotype; ISO sequence orthology

The component of the postsynaptic membrane consisting of gene products and protein complexes that are loosely bound to one of its surfaces, but not integrated into the hydrophobic region.

Genes annotated directly (12):
- Nbea (neurobeachin): is active in, ISO; IEA
- Ppp1r9b (protein phosphatase 1, regulatory subunit 9B): is active in, ISO; IEA
- C1qb (complement component 1, q subcomponent, beta polypeptide): is active in, IDA (part of glutamatergic synapse; part of hippocampal formation) PMID:23946404
- Fbxo2 (F-box protein 2): is active in, ISO
- Crkl (Crk like proto-oncogene, adaptor protein): is active in, IDA (part of neuromuscular junction) PMID:21041412
- C1qc (complement component 1, q subcomponent, C chain): is active in, IDA (part of glutamatergic synapse; part of hippocampal formation) PMID:23946404
- Farp1 (FERM, ARH/RhoGEF and pleckstrin domain protein 1): is active in, ISO; IEA
- Tenm2 (teneurin transmembrane protein 2): is active in, ISO
- C1qa (complement component 1, q subcomponent, alpha polypeptide): is active in, IDA (part of glutamatergic synapse; part of hippocampal formation) PMID:23946404
- Vwc2 (von Willebrand factor C domain containing 2): is active in, IDA (part of glutamatergic synapse; part of hippocampal formation) PMID:37591201; IMP (part of glutamatergic synapse; part of hippocampal formation) PMID:37591201
- Ctnna2 (catenin alpha 2): is active in, IDA (part of hippocampal mossy fiber to CA3 synapse) PMID:8909549; IDA (part of parallel fiber to Purkinje cell synapse) PMID:8909549; IDA (part of cerebral cortex) PMID:8909549; IDA (part of cerebellum) PMID:8909549
- Magi2 (membrane associated guanylate kinase, WW and PDZ domain containing 2): is active in, ISO

Further genes annotated to more specific terms (13):
- Dgki (diacylglycerol kinase, iota)
- Tiam1 (T cell lymphoma invasion and metastasis 1)
- Olfm1 (olfactomedin 1)
- Scrib (scribbled planar cell polarity)
- Pde10a (phosphodiesterase 10A)
- Dgkb (diacylglycerol kinase, beta)
- Cnksr2 (connector enhancer of kinase suppressor of Ras 2)
- Cyth2 (cytohesin 2)
- Rnf10 (ring finger protein 10)
- Olfm2 (olfactomedin 2)
- Fgf22 (fibroblast growth factor 22)
- Nptx2 (neuronal pentraxin 2)
- Akap9 (A kinase anchor protein 9)

Identifier: GO:0098890
Parent terms: is a extrinsic component of synaptic membrane; part of postsynaptic membrane
Child terms with annotated genes: extrinsic component of postsynaptic specialization membrane (13)
